Cathepsin H (CTSH)
Therapeutic Target Database, literature-reported target

Gene: CTSH
Synonyms: Pro-cathepsin H
Class: Peptidase
Function: Important for the overall degradation of proteins in lysosomes.

Drugs by highest clinical status
Investigative: PMID16290936C1b (inhibitor)
